# citrate transmembrane transporter activity

Organism: Rattus norvegicus
Source: Gene Ontology annotations
Aspect: molecular function
Evidence codes: IBA biological aspect of ancestor; IDA direct assay; IEA electronic annotation; ISO sequence orthology; TAS traceable author statement

Enables the transfer of citrate, 2-hydroxy-1,2,3-propanetricarboxylate, from one side of a membrane to the other.

Genes annotated directly (6):
- Slc35g1 (solute carrier family 35, member G1): enables, ISO
- Slc13a2 (solute carrier family 13 member 2): enables, IEA; ISO
- Slc13a5 (solute carrier family 13 member 5): enables, IDA PMID:12177002; IDA PMID:16524379; IBA; ISO
- Sfxn5 (sideroflexin 5): enables, IDA PMID:12150972; IBA
- Slc25a1 (solute carrier family 25 member 1): enables, TAS PMID:12488104
- Slc13a3 (solute carrier family 13 member 3): enables, IDA PMID:12177002; IDA PMID:16524379; IDA (has target start location external side of plasma membrane; has target end location cytoplasmic side of plasma membrane) PMID:9920886; IBA

Identifier: GO:0015137
Parent terms: is a tricarboxylic acid transmembrane transporter activity
Child terms with annotated genes: citrate secondary active transmembrane transporter activity (1)
